GO term: pristanate-CoA ligase activity
Species: Mus musculus
Database: Gene Ontology annotations
Description: Catalysis of the reaction: ATP + pristanate + CoA = AMP + diphosphate + pristanoyl-CoA.
Identifier: GO:0070251
Synonyms: pristanate:CoA ligase (AMP-forming); pristanoyl-CoA ligase activity
Parent terms: is a CoA-ligase activity
Aspect: molecular function
Evidence codes: IEA electronic annotation; ISO sequence orthology; ISS sequence or structural similarity

Genes annotated directly (2):
- Acsl1 (acyl-CoA synthetase long-chain family member 1): enables, ISS; ISO; IEA
- Slc27a2 (solute carrier family 27 (fatty acid transporter), member 2): enables, IEA; ISO
